PMC9169495-cd-21-0813 Supplementary Methods And Figures suppst1-st10.docx-9-AKT1 AKT1
Homo sapiens, Enrichr library Rummagene kinases

Study: PMC9169495
Set type: gene sets mined from supplementary tables of open-access papers
Resource: https://rummagene.com/

Genes (28):
CDK4, MAP2K4, GNA11, PIK3R2, NRAS, HNF1A, CTNNB1, CCND1, MYD88, BAP1, PRKDC, IL7R, RANBP2, FAT1, CHD4, BRCA1, PBRM1, FGFR2, SMAD4, EPHA3, FRS2, TSC1, MLH1, SPOP, TBX3,
ARID1B, RUNX1T1, ZNF217
